Organism: Sus scrofa
Source: Gene Ontology annotations
Aspect: cellular component
Further genes annotated only to more specific terms: 424
Evidence codes: IEA electronic annotation

Genes annotated directly (1):
- SLC9A1 (solute carrier family 9 member A1): part of, IEA

GO term: transporter complex
A protein complex facilitating transport of molecules (proteins, small molecules, nucleic acids) into, out of or within a cell, or between cells.
Identifier: GO:1990351
Parent terms: is a protein-containing complex
Child terms with annotated genes: transmembrane transporter complex (407); glucose transporter complex (1); peroxisomal importomer complex (1); phospholipid-translocating ATPase complex (11); intermembrane lipid transporter complex (5)
